Gene list: r3 part of lateral pontine nuclei
Species: Mus musculus (genes given as human orthologs)
Database: Harmonizome dataset Allen Brain Atlas Adult Mouse Brain Tissue Gene Expression Profiles
Set type: tissue
Association: gene-tissue associations by differential expression of gene across tissues
Measurement: gene expression by in situ hybridization

High expression (1364):
NAPB, MRPL17, GLYR1, TAS1R1, FGFR1, THY1, MFN2, PRRT4, CRTAC1, NOS2, COX4I1, TOR1AIP2, PLPP4, CLK3, PAPSS1, ATP6V0A1, ARRDC5, ILRUN, GTPBP10, TRNP1, AAMP, ELMO1, TNFSF14, RBM17, TCIRG1,
TSLIG3C, KIF5A, DHRS1, MAB21L3, FKBP11, RRP12, ZNF106, SPINDOC, KASH5, GET3, ATP5F1D, SLC16A1, NKAIN1, ITSN1, XPNPEP1, IL23A, PCNP, ITGB5, YTHDF3, KATNBL1, RTN2, MRPL45, NDUFB4, SSR2, NDUFB9,
LIPM, ZBTB25, OMA1, ITPRIPL1, TEX26, NARS1, DTYMK, SYTL4, SDR39U1, DET1, SSTR1, OPA1, LDLRAP1, CFAP36, GMPPA, FANK1, TSPYL4, ANKRD11, GLCCI1, DNAAF11, PTGES3, RARS1, FSTL1, TMCC2, DNAJB8,
PLIN4, XKR6, MPV17L2, ACRBP, PRICKLE3, MRPS5, SDC3, ZNF770, DRG1, MBTD1, ASGR2, SLC4A9, HSPA4L, TMEM80, KRT14, NAB1, SDCBP, NFASC, DNAJC8, GFRA4, STIM1, NDC1, BFAR, STX6, SMS,
SNPH, S100A14, CDK2AP1, GPR143, BEND5, STEAP3, GTPBP2, MAP1B, CFAP68, LIPH, CPLX4, ST6GALNAC4, EMILIN2, BPIFB6, EMC6, LETMD1, CBX4, FEZ2, LINGO4, TIMM10B, WDR41, NOX4, CUL4A, COPS7A, ACO2,
AARSD1, TXNL4A, USP48, MUS81, NDUFA12, MYH10, OSBPL6, CDCP2, OR51I1, COQ10B, NEUROG1, MRPL12, COTL1, HLA-A, CNGA2, PRPF8, LAMA1, CDH23, BRIX1, PDHB, SYNJ1, CRX, SYNJ2, ARHGEF18, TMEM219,
FAM199X, MDK, PGLYRP2, ZMAT5, SLC27A4, SPTLC1, DUSP19, PICALM, C2orf76, GFPT2, PLIN5, GTF2A2, ZNF296, POLK, ADAMTS2, IL20RA, TMEM53, TRAPPC2, DNAJC24, SLC7A2, NEK5, RETSAT, GSDME, IARS2, NUAK1,
PAPLN, PRAM1, ABCC12, RGL2, COPE, C19orf81, EIF4E2, SLC22A12, GTF2F2, ZNF260, PPP1R9B, KLHL24, CABP2, SEMA6D, DMAP1, POLE3, MRPS22, ACTG2, CORO1B, GCLC, PHF23, CADPS, ECT2, ESRRG, BPGM,
RNMT, TARS1, TANGO2, MIEN1, TNRC6A, COL27A1, CFAP221, FBP1, FGF9, ACOXL, MED31, PAFAH1B1, ALOXE3, N4BP2L2, EGLN2, RPS6KB1, ZCCHC2, RIOK2, GPX4, CLTA, AKAP10, ZNF35, SLC28A2, PFN2, ZC3H11D,
PTDSS2, RAB19, INA, DBT, NHP2, ACSL6, BACC1, ELOF1, AP4B1, ZMAT2, MAP3K9, EPPIN-WFDC6, VPS37A, MAP7D2, MRPL20, APOBEC3B, EZH1, FBXL4, FAM76A, CSNK1E, SLC45A1, OR51T1, IDH2, DDT, CARHSP1,
ARHGEF10L, COL12A1, TRMT10C, ESCO2, GRIN2D, TICRR, ERCC4, BANK1, EIF2B4, ARRDC1, NRG4, RABEPK, SYT15, ADAT2, UBR7, TPGS1, GINS4, PARP14, SLC26A11, GPT, MFSD2A, TOPBP1, TNN, AMACR, PRR5,
LSM4, MAPK9, RBBP8, HERC2, VWA5B2, GTF2E2, SOWAHB, STYXL1, TMED4, EIF3A, CISD2, INTS1, MAGEH1, EXOSC7, MACROD1, HOXC10, WDR46, AGFG2, PHLDA2, TAP1, MAP3K4, PAK1, PPEF2, MPST, ATXN10,
EFR3A, CD200R1, EXOC2, GCGR, TMEM242, UPF3B, C19orf53, RIPPLY2, TRIM39, SERINC1, NFX1, ADH7, WWC1, PIK3C2G, LECT2, ODAM, TLE2, PPIH, PTGES3L, IKBIP, BCS1L, SPMIP9, CAPZB, CTHRC1, SCG3,
CDK14, CBR1, DUS1L, TXN2, WDR76, SLC9A7, TIGD3, LUC7L, TOB2, CCL22, FAM228A, NEFL, NTMT1, DHRS11, DEPTOR, IRX2, FBXO31, HMG20B, ZNF2, CD302, STK11IP, SCN1B, ITPKC, BCO1, ZNF750,
SKP1, HIF3A, HSD17B7, PIAS2, PLXNA2, CCDC60, PSCA, CLASP2, CDH7, HAUS8, NAT1, ARHGAP21, MARF1, TASP1, CYP4F8, NUTF2, MANBAL, MPND, MRPS21, TEX55, PRMT2IP, ALG9, ZNF335, MON1B, CD74,
TINF2, PAFAH2, NLRP5, TNNI3, LAMTOR1, ARG1, TMEM50B, PRPF19, SCP2, FAM221A, PRELID3B, CCL21, MTRR, TRIP13, METTL14, SORCS3, LENG1, TPD52L3, ZYX, B3GALT4, VPS37C, FGD6, DCDC2, YEATS2, C3orf38,
RFC3, TOP3B, SOCS2, TMEM143, FLT4, FAM89B, PIN1, NUDT1, EGFL8, PELO, KDM4C, PEX14, CSNK2B, GLP1R, AHNAK, MVB12B, NMUR1, VWA8, GFI1B, THOP1, ZFAND2A, ENOX2, NEK8, ARHGAP17, ATAD2,
HAGHL, OVCH2, TPRG1L, CHD4, DHRS3, XIRP2, SF3B2, PSMC6, RUFY2, ADCY4, GNAT1, DCP2, PLA2G15, GSTM4, DYNC1H1, DDRGK1, PARVG, GPRC5B, ARMCX2, SLC45A3, SLC16A3, FAABTP, ZBTB24, BAX, LRFN3,
MMP9, TNFRSF17, MEP1A, CAVIN3, RCBTB2, GGACT, MATN1, BCL2L2, MAGT1, TMC7, TAFA3, ACER2, LRP3, LPCAT1, LTB4R, SBNO2, ARHGAP24, RPRD2, TMEM38B, SPTAN1, FLYWCH2, TRMT6, VARS1, SLC15A2, FAM167B,
ICAM4, EDN3, LRBA, SPTY2D1, IQCF5, NAA60, CYP11A1, KRT25, RAB8A, CCDC121, SPP1, RBMX2, CCDC66, H2AZ1, RNASE4, PPP2R5B, GLE1, FZR1, CDC42EP1, HAPLN4, STC1, TSFM, KAT2B, CYP1B1, AIF1L,
DEPP1, TUBB3, ABCA7, PDZK1IP1, MARCHF2, SIAH3, RAF1, GLO1, NGDN, NEU2, EIF6, SPEF1, TMCC3, UBE2F, ACSS2, NUDT21, METAP1D, RORC, NRBP1, UCKL1, KCTD15, TTC3, UBE2I, CYTH1, CCDC106,
NUP42, ADAP1, ZNF446, MS4A6A, DDIT4L, HTR3B, DMRT3, SURF2, EBP, DNAJC18, WFDC1, UBE2V1, RPS13, SERPINE1, DDI2, KIAA0513, MORN2, SV2B, CCDC93, ADAM9, ALDOA, FNDC4, TMEM161B, RNF24, SNX11,
HOXA5, PIK3CA, CCRL2, CRP, ILKAP, FTSJ1, CCS, SHROOM1, SLC29A3, ZNF726, DHDH, FABP3, FHIP2A, ZNF263, ADAMTSL3, KCNH5, CASP14, IAPP, CPVL, TATDN1, RTN3, TMEM184B, DCPH1, C1QTNF5, BLMH,
PIK3R3, NIPSNAP3A, SLC39A4, FASLG, SPAG1, SLAMF7, MEPCE, CYB5D1, ETFDH, CELA1, MUC6, LAIR1, PEX6, ADGRG7, CCDC22, TMEM125, TBC1D23, ETAA1, TXNDC9, JADE1, SOX5, LMO1, GPN3, MEDAG, ANXA5,
TAS2R1, PLA2G2C, SLC25A45, NHERF2, ZHX1, RDH14, LY6G6D, DCAF17, UTRN, BCKDK, TUBG2, ACTN4, PTTG1, SERINC3, TBC1D31, BCL2L10, TRIB3, WSCD1, CYGB, MRPS18B, WDR19, FANCC, IDH3B, MZT2A, RASSF2,
CNTNAP1, RIDA, MYH3, ANKRD61, TRIP4, SERPINI2, CDC73, SNX8, SLC7A6OS, FLYWCH1, KYAT1, UNG, AZGP1, ADAT1, FARS2, CEP41, SLC17A2, G3BP1, NAPRT, IL17RD, STARD5, TNK1, LARS2, ATG7, SLC33A1,
TNK2, TADA2A, HAGH, CORO1C, CMC2, CPA1, PAQR8, ZC2HC1C, AKAP14, GNGT2, TBC1D10B, CSRNP1, FBXO32, ISYNA1, GGT1, RASSF6, FNBP4, UCMA, KLF11, METTL21A, UPK1B, PUM3, GOLGA7B, PSTK, ACE2,
KLC2, MME, SFT2D2, INPP5F, MRPS35, USP16, MRPL21, NAA35, OCEL1, FASTKD4, TUFT1, GSDMD, MAP3K13, PTPN23, RBM46, EHD1, INTS9, NDUFB3, LRSAM1, NR6A1, GLS, HOXC8, NFATC2, HOOK3, AMER1,
FGF21, COL14A1, SMAD2, PWWP2B, HAUS4, DCBLD1, MB21D2, FAM162A, CLN6, ZNF800, RAB22A, NHSL1, USP15, RFK, PDGFB, ARMH4, CDKL4, UPK3B, DLL1, ALMS1, NFU1, TGFBR2, ZFP36, PROKR2, FAM149B1,
NELFE, TGM1, GYS1, RHOG, RAB7B, FCHO2, ZWILCH, MAPK6, ADORA3, MTHFD2, ZNF839, NEU1, SOX15, DGKI, CTIF, AGAP1, TOMM20, PRMT6, GPR137, P2RY10, CLPB, TSEN2, COX14, MGAT5, TMEM87B,
TEK, AQR, TMEM207, PAK2, POLD2, MAPRE3, FLNC, ART4, C2, AMPH, TOP1, NDUFV3, KDF1, LMBR1L, HGFAC, CASP8, IL2RA, SUCLG1, BDNF, NFAT5, NOTCH3, NUP214, LLPH, HACL1, SLC38A7,
MOSPD1, MS4A3, QPCT, PRSS23, AP3S1, CDC20, ZC3HC1, CCDC191, STK25, ANKRD49, ZNF511, SH3TC2, ACSM3, ASPN, NOP53, RWDD1, TRIM54, RNF139, BTN1A1, EMP3, OLFM1, EAF2, NANP, KCNC4, RUSC1,
TIMM50, MPLKIP, PINX1, CLIP4, ADAMTSL5, PLEKHF1, YIPF4, SLC34A1, FUCA2, CHRM2, CBX3, CPNE1, ITIH4, INSL5, TAF6L, CREM, PIGQ, SSC4D, NXNL2, NSUN5, AHSG, SYT13, CNN1, TMEM60, PUF60,
COX16, ERO1A, MSANTD3, PPFIA3, COL9A1, CFDP1, SMG9, GALK1, LIPE, PMS1, POU2AF1, MAPK8IP2, SMIM8, CDKAL1, LYSMD1, PSMG2, SLC4A1, KIAA1614, FLNB, AZI2, MYO1C, OSBPL5, GFAP, FGG, LRRC14B,
NAB2, KCNE4, DERA, FAT1, CACNG1, CCN4, EIF3I, FCGR2A, CRIPTO, KCNRG, CARNS1, HLTF, MCM5, GATA6, TRIM68, VPS53, THEM5, KCTD2, EHMT2, DCAF8, DDX27, EMG1, BSPRY, SIPA1L2, HHAT,
OR5I1, KY, XRCC4, ARMCX1, TEX264, ANTXR2, PPM1E, STRC, ISG15, ATP10A, PTGR1, CAMK2D, THRSP, ARHGAP22, UNC119, KRT39, BRI3BP, ATP5PF, TBC1D2, RNF213, GHITM, XXYLT1, DENND1C, ANXA11, MSR1,
LIAS, BMP15, LDHC, DPM3, GMDS, IL11RA, TRDN, CARMIL2, TNFRSF11B, MAPKAP1, HLA-DQA1, ANGPT2, FASTK, FERD3L, CXCL16, ABCG2, MAPK8, MNS1, FPGS, MPPE1, UGT1A3, MARCHF1, CCL19, CYCS, HOXB13,
HSD17B13, SAFB2, PACS2, CCR10, CREB3L1, BCL9L, SLC9A8, PRCC, METTL24, ANLN, LRRN4CL, GPR84, RETREG1, ENPEP, SHISA4, SDS, EIF2S3, BCAN, EXOSC2, VCL, ADI1, ZNF48, PNPLA2, SNTB2, BET1,
KCNQ1, LAP3, LIMS1, GLTP, THOC2, ANAPC4, PLCZ1, AIMP2, SUN3, LEFTY1, ATP10B, LRAT, FBXO44, GABRP, ART5, MTMR10, CFAP410, FIBP, CANT1, MFSD6L, MRGPRX1, FIS1, HCK, PFN4, MAN2A1,
BHLHA9, BUD13, ATP6V0E2, SERPINA6, CASKIN2, CAV1, MTERF1, PPP4C, SOCS5, CYP2E1, ABCD4, LAS1L, PARP9, POFUT4, CIDEA, SEPHS1, DMRT2, MAN2C1, IK, ASPNAT, TCF15, NR1H2, GAS1, RAB13, PARP3,
PSEN2, KGD4, MIA2, CSF2RA, ZFTA, ERICH1, VMA22, VANGL2, PAICS, ZZEF1, DHRS9, PGAP4, ARMH3, ATP6V1F, SNIP1, SALL4, L2HGDH, STON1, SDC4, TMEM140, TARDBP, EIF4A2, WDR5B, CYP3A5, CD8B,
GARS1, CHD2, TFB1M, CPXM2, SLC2A5, SLC3A1, OAS1, SLC29A4, PNPO, LMO2, POLA1, UNC5A, ACOT4, EPB41L5, MAGEA11, TRIR, ZNF346, STAMBPL1, FOXRED2, DOK7, ALDH1L2, ACADS, SPTB, TLR6, SLAMF9,
CHDH, NAP1L2, GTF3C1, TMC1, POU2AF2, MSH2, CLDN6, ZFTRAF1, TTC23L, TRIM50, YTHDF2, CCR9, KLHDC3, BAMBI, LY6E, PTPN20, PRKCI, CYP1A2, YIPF1, TPPP3, ARHGEF2, FHL5, VRK2, SIAH2, SLC25A42,
SYCN, GRM8, NFYC, TIRAP, CARF, MMP11, NDST4, ADRA2C, GLTPD2, FAM178B, ATP2A2, DDB2, FBXO2, ADAMTS1, METTL22, SIRT5, MOGS, TMUB1, SUN5, ZNF507, FES, JCAD, MYL6B, CD209, TMEM37,
ARL5A, DNAJC21, TXNRD2, ATG10, AKAP7, HSF2, APOC4, DBP, SEC16B, PDZK1, GFY, PUSL1, CHIC2, GPN2, STMN4, S100A16, PCGF3, YPEL3, DLX5, IPO4, TMEM132A, DPP8, MSLN, SLC10A3, HSP90AB1,
ACCS, TMPRSS3, RBM12, AVPI1, NUP133, SI, LGSN, CFAP90, SEC31B, SLC51A, SYTL1, ZCCHC7, KLC4, GPR75, TMEM116, AKR1B10, UBL7, IQSEC1, SEMA4B, TRIM29, FTO, CCDC110, NUDT9, HSD3B2, NUBP1,
RAB39A, ATP5F1C, KLRG1, CSRP3, STAT2, CMTM2, CSDC2, ENPP6, ORC1, CDK4, SSH2, RNASEH2A, SYPL1, PTPN14, GLIS1, ACTC1, RGP1, HSPB8, PLSCR1, NSUN2, CDK2, CHCHD10, VILL, EDA2R, CLEC4A,
GSTA3, TANC1, HYCC1, BRWD3, SMURF1, ZFYVE19, COL5A2, RBM48, POMT1, DPPA4, GNAS, RTBDN, CYP24A1, RAB2B, TMEM63A, ZNF595, GUCA1B, ISG20, TIMM10, SERPING1, HSPG2, SDHA, SSRP1, VPS37B, CD248,
CCDC32, APPBP2, EVA1A, FAM168B, SETD7, FOXK2, UBE2T, MAFG, LSM2, CCNO, CLEC4F, RGS6, GRIN3B, ELAVL3, MTF1, OR52H1, SLC7A14, TSHZ1, CUEDC2, SAMD3, MIP, BPIFA2, ENDOD1, TSPAN17, ARHGAP35,
TLE1, PDC, TCP1, ATP6V0A4, KCNJ8, TALDO1, VAX2, C11orf87, AKAP3, DDX39B, APBA1, OPLAH, GOLT1A, BAIAP2L1, RNF182, GDF9, ZGRF1, TMEM147, IDNK, CKAP4, MRPL39, EFHD1, WASHC5, BCAT2, BHLHA15,
UBLCP1, TOM1L2, EIF2AK3, CMTM3, CCNK, SGK2, STRAP, C5orf46, ITIH5, GNGT1, CTSE, UBE2A, KRT71, PGM2, CD226, LTAP1, EIF3J, HSD17B2, RADIL, PAFAH1B2, REXO2, WWC2, SNX20, RAB6B, MAP4K4,
NFIL3, GRHPR, GPX7, TBX2, DACH2, GSS, CCDC6, BCAT1, IVNS1ABP, MPZ, EIF3B, AKT1S1, RNF121, TSTD2, GLUD1, PEX5, MAB21L2, ALS2CL, IDH3G, EFL1, CMKLR2, GTF3C5, BEST2, RSBN1L, PCDHB16,
PLCH2, ADORA1, PDCD11, RAB17, OTOA, MRI1, MTO1, TGDS, PIR, MAPRE1, P3H4, NKAIN4, G6PC2, RBFOX1, SETBP1, LITAF, KATNIP, SLC13A3, B4GALT6, TKFC, DHCR7, CKM, CDK16, FLT3, EMC9,
HDAC9, CD81, GPAA1, TMBIM4, ABRACL, SYAP1, GPX6, AADAT, TEX261, ARSK, VDAC3, SHC3, SARNP, SPATA6, QPRT, PACRGL, CCT8L2, GOLT1B, EFHD2, NXT1, LARGE2, KCNH6, HIP1, KIF12, FOXR2,
FIBIN, CDO1, NOP56, RPS6KA6, NSD2, DCXR, CNDP1, ANO1, RUBCN, RABGEF1, PKIB, VWF, MMP13, GJA3

Low expression (255):
AMN1 MTCH1 PCDHGB6 SREK1 GEN1 CCDC47 SUSD4 CA11 SARAF INS NFYA RPRM ALAS2 ZNF641 ANKRD46 FSTL4 OCM RCN1 SLC1A2 ANKS1B PIGM SSMEM1 GRIA1 RNF215 MSRB3
GPRASP1 PCDHGB4 NDUFS3 TMEM11 AJAP1 GREM2 CBR4 CPNE7 AWAT1 LYPD1 FAF2 AQP5 CSDE1 TOLLIP BPNT1 SH3PXD2B HPS1 HPCAL4 DLG4 WDR77 CYLD ASTN1 PEA15 CACNB1 SPEN
GALNT14 HSPBAP1 KHDRBS2 NLN SS18 TMEM68 FGF13 WIPF2 LILRA5 FLRT3 SIPA1L1 SLC25A26 PRDM14 DENND4C GABRG3 SPATA25 RYBP COQ9 DPEP2 SLC35D3 SDHB IL18RAP SEMA5A PCDHGC4 LMBRD2
GAS2L3 SRA1 RGN TM2D2 ATXN7L1 GNL3L SLC35F3 GDPD1 RAB28 HNRNPC DAGLA PSME1 KYNU ACSL4 CWC22 ZMIZ1 SHANK2 TXLNB FOXC1 STUM ECRG4 PCDHGB5 LANCL3 EPHA6 SSUH2
ANKRD60 ACAP3 DXO MRTFA SLITRK1 COG7 FRMD4A SNX31 L3MBTL3 CDH15 MAN1A1 CCNY ABCC4 RLN1 FXYD7 PEX11B PITX1 NT5DC3 MARVELD1 ITGAE CCER1 SH2B1 SLITRK3 SPHKAP ZBTB38
RAB3C IFT88 CDK5RAP1 NWD1 VASH1 FER1L5 PIGX OR8D4 PCDH17 MAN1B1 RIMS3 BPNT2 LIMD2 KMT2C TAS2R10 PLXDC2 ANKRD34A ATG2B CFAP91 CAND2 NECTIN2 RTL5 SEMA3G TUBGCP4 PPP1R11
AHCYL1 NRG3 PTPRA C12orf57 IDH3A PRRG3 FXR2 LINGO2 MGAT2 PPP1R15B ASIC2 RER1 SH2D7 SLC16A13 ZNF664 FXN EIF4E3 SHOX2 SH3RF1 ANKRD39 CLK4 TP73 REG1B SLC1A5 TMEM91
IKZF2 ARHGAP20 GPR162 PPY THRB AREL1 ATP6V0A2 CLSTN2 PRKCQ ARHGAP42 VANGL1 POU5F2 ANKS4B ST8SIA4 PNMA3 ARF4 PCDHGB7 DPY19L3 PALM2AKAP2 IDE NALF1 MFSD11 RTN1 GARNL3 KL
ARSB ST13 ZNF585A CAMK1 DTWD1 AP1G1 RCAN1 LIN9 MORN4 GPA33 NAXE FAM167A DDOST GSTM2 TMUB2 TBX4 SFXN3 NMUR2 GALNT15 KCTD20 SLC35F1 BRD2 OPHN1 RWDD2A TOPORS
KLF6 TFRC MRO C6orf118 VRK1 ZC4H2 DYDC2 HGS FOXA1 ZCCHC18 UTP6 SERAC1 DUSP6 MARCHF9 DLG2 C12orf56 VPS36 CLPX SLC9A4 HEXB SLC15A1 FKBP5 MYO1H ZNF688 TET1
CPSF7 ASAH1 ARV1 SLC2A2 TNFAIP8
